collagen binding
Canis lupus familiaris, Gene Ontology annotations

Binding to collagen, a group of fibrous proteins of very high tensile strength that form the main component of connective tissue in animals. Collagen is highly enriched in glycine (some regions are 33% glycine) and proline, occurring predominantly as 3-hydroxyproline (about 20%).

Identifier: GO:0005518
Parent terms: is a protein-containing complex binding
Child terms with annotated genes: collagen V binding (2); collagen binding involved in cell-matrix adhesion (4)
Aspect: molecular function
Evidence codes: IBA biological aspect of ancestor; IEA electronic annotation; ISS sequence or structural similarity

Genes annotated directly (3):
- CRTAP (cartilage associated protein): contributes to, IBA | enables, IEA
- P3H4 (prolyl 3-hydroxylase family member 4 (inactive)): contributes to, IBA | enables, IEA
- VWF (von Willebrand factor): enables, IEA; ISS

Genes annotated directly: enables, IEA (32):
SPOCK3, ANTXR1, SPOCK2, LOX, COL6A2, PCOLCE, COMP, SMAD7, SMAD4, NID1, GP6, TMEM131, ITGA11, SPARCL1, LRRC15, ECM2, CCBE1, RELL2, ACHE, SPARC, MMP13, CTSK, AEBP1, SPOCK1, FSTL3,
CTSS, COL6A1, TGFBI, MRC2, PODN, ITGA2, SERPINH1

Genes annotated directly: enables, IBA; IEA (5):
- DDR1 (discoidin domain receptor tyrosine kinase 1)
- DDR2 (discoidin domain receptor tyrosine kinase 2)
- DSPP (dentin sialophosphoprotein)
- LUM (lumican)
- PCOLCE2 (procollagen C-endopeptidase enhancer 2)

Further genes annotated to more specific terms (3):
ITGB1, THBS1, ITGA10
